hmc (part 1 of 2)
Caenorhabditis elegans, WormBase anatomy annotations

Head mesodermal cell, function unknown

Identifier: WBbt:0004697
Parent terms: is a Cell; part of muscular system

Genes expressed here (75):
- R02E4.1 (uncharacterized protein): WBPaper00027104 | enriched, WBPaper00056826
- aex-2 (G-protein coupled receptor aex-2): WBPaper00032261 | enriched, WBPaper00056826; WBPaper00061340; WBPaper00065841
- C09D4.2 (DUF4773 domain-containing protein): enriched, WBPaper00056826; WBPaper00061340; WBPaper00061651; 1 more
- gem-4 (Nicotinic receptor-associated protein 1): WBPaper00006177 | enriched, WBPaper00056826; WBPaper00065841
- ost-1 (Kazal-like domain-containing protein;SPARC): WBPaper00006525 | enriched, WBPaper00056826; WBPaper00061340; WBPaper00061651
- bkip-1 (BK channel Interacting Protein): WBPaper00037877 | enriched, WBPaper00056826
- sfrp-1 (NTR domain-containing protein;Secreted frizzled-related protein 1;Secreted frizzled-related protein 5-like): enriched, WBPaper00056826; WBPaper00061340; WBPaper00061651; 1 more
- kin-32 (Inactive tyrosine-protein kinase kin-32): WBPaper00031545
- srh-132 (Serpentine Receptor, class H): WBPaper00024971 | enriched, WBPaper00065841
- twk-9 (Potassium channel domain-containing protein;TWiK family of potassium channels protein 9): enriched, WBPaper00056826; WBPaper00061340; WBPaper00061651; 1 more
- K07D4.5 (S-protein homolog): enriched, WBPaper00056826; WBPaper00061340; WBPaper00061651; 1 more
- ttr-1 (Transthyretin-like protein 1): enriched, WBPaper00056826; WBPaper00061340; WBPaper00061651; 1 more
- hot-5 (Homolog of Odr-2 (Two)): enriched, WBPaper00056826; WBPaper00061340; WBPaper00061651; 1 more
- arg-1 (Delta-like protein): WBPaper00029191; WBPaper00044669 | enriched, WBPaper00056826
- nas-32 (Zinc metalloproteinase nas-32): WBPaper00035910
- emb-9 (Collagen alpha-1(IV) chain): WBPaper00002813 | enriched, WBPaper00056826; WBPaper00061340; WBPaper00061651; 1 more
- srx-1 (7TM GPCR serpentine receptor class x (Srx) domain-containing protein): WBPaper00053510
- srr-3 (Gustatory receptor): WBPaper00053510 | enriched, WBPaper00056826; WBPaper00061340; WBPaper00065841
- srx-18 (G-protein coupled receptors family 1 profile domain-containing protein): enriched, WBPaper00061340; WBPaper00065841
- T10B11.6 (Transmembrane protein 53): WBPaper00006525; WBPaper00038444
- gpc-1 (Guanine nucleotide-binding protein subunit gamma): WBPaper00006525; WBPaper00060815 | enriched, WBPaper00056826; WBPaper00061340; WBPaper00061651; 1 more
- Y73F8A.26 (Leprecan-like alpha-helical domain-containing protein): enriched, WBPaper00056826; WBPaper00061340; WBPaper00061651; 1 more
- djr-1.2 (Glutathione-independent glyoxalase DJR-1.2): WBPaper00006525; WBPaper00041086
- aak-1 (5'-AMP-activated protein kinase catalytic subunit alpha-1): enriched, WBPaper00061340; WBPaper00065841
- hex-1 (Beta-hexosaminidase A): WBPaper00006525 | enriched, WBPaper00056826; WBPaper00061340; WBPaper00061651; 1 more
- C41G11.1 (Calcineurin-like phosphoesterase domain-containing protein): enriched, WBPaper00056826; WBPaper00061340; WBPaper00061651; 1 more
- B0393.9 (CUB domain-containing protein;Insulin/EGF-Receptor L Domain protein): enriched, WBPaper00056826; WBPaper00061340; WBPaper00061651; 1 more
- Y41D4A.4 (Transmembrane 9 superfamily member): WBPaper00006525 | enriched, WBPaper00056826; WBPaper00061340
- W04G5.4 (PAW domain-containing protein): enriched, WBPaper00061340; WBPaper00061651; WBPaper00065841
- rhgf-1 (Guanine nucleotide exchange factor): enriched, WBPaper00056826; WBPaper00061340; WBPaper00061651; 1 more
- frpr-17 (G-protein coupled receptors family 1 profile domain-containing protein): enriched, WBPaper00056826; WBPaper00061340; WBPaper00061651; 1 more
- timp-1 (NTR domain-containing protein): enriched, WBPaper00056826; WBPaper00061340; WBPaper00061651; 1 more
- lgc-39 (Ligand-Gated ion Channel): enriched, WBPaper00056826; WBPaper00061340; WBPaper00061651; 1 more
- ddo-3 (D-aspartate oxidase 3): WBPaper00006525; WBPaper00040844
- frpr-21 (G-protein coupled receptors family 1 profile domain-containing protein): WBPaper00065757 | enriched, WBPaper00056826; WBPaper00061340; WBPaper00061651; 1 more
- egl-23 (Potassium channel domain-containing protein): enriched, WBPaper00056826; WBPaper00061340; WBPaper00061651; 1 more
- dig-1 (Mesocentin): WBPaper00028377 | enriched, WBPaper00056826; WBPaper00061340; WBPaper00061651; 1 more
- myrf-1 (Myelin regulatory factor homolog 1, N-terminal): WBPaper00006525; WBPaper00040293
- snf-11 (Transporter): WBPaper00050266 | enriched, WBPaper00056826; WBPaper00065841
- cle-1 (Collagen alpha-1(XVIII) chain;Endostatin domain-containing protein;Fibronectin type-III domain-containing protein): WBPaper00004615 | enriched, WBPaper00056826
- spig-12 (BHLH domain-containing protein): enriched, WBPaper00056826; WBPaper00061340; WBPaper00061651; 1 more
- pqn-48 (Prion-like-(Q/N-rich)-domain-bearing protein): enriched, WBPaper00056826; WBPaper00061340; WBPaper00061651; 1 more
- lbp-1 (Fatty acid-binding protein homolog 1): WBPaper00006525 | enriched, WBPaper00056826; WBPaper00061340; WBPaper00061651; 1 more
- ckb-2 (Choline kinase B2): WBPaper00006525 | enriched, WBPaper00065841
- let-2 (Collagen alpha-2(IV) chain): WBPaper00002813; WBPaper00006525 | enriched, WBPaper00056826; WBPaper00061340; WBPaper00061651; 1 more
- E04F6.8 (Cuticle protein): enriched, WBPaper00061340; WBPaper00061651; WBPaper00065841
- dmd-4 (Doublesex- and mab-3-related transcription factor dmd-4): WBPaper00006525 | enriched, WBPaper00061340; WBPaper00061651; WBPaper00065841
- cgt-3 (Ceramide glucosyltransferase 3): WBPaper00006525; WBPaper00032934 | enriched, WBPaper00056826
- ace-1 (Acetylcholinesterase 1): enriched, WBPaper00061340; WBPaper00061651; WBPaper00065841
- C13C4.7 (PLAT domain-containing protein): enriched, WBPaper00056826; WBPaper00061340; WBPaper00061651; 1 more
- tor-1 (Torsin): WBPaper00044287 | enriched, WBPaper00056826
- C08G9.1 (Activin_recp domain-containing protein): enriched, WBPaper00056826; WBPaper00061340; WBPaper00061651; 1 more
- ooc-5 (Torsin-like protein): uncertain, WBPaper00044287
- srb-16 (Serpentine receptor class beta-16): uncertain, WBPaper00053510
- aqp-8 (Aquaporin-9): uncertain, WBPaper00041981
- glb-26 (Globin-like protein 26): WBPaper00032254; WBPaper00041849 | enriched, WBPaper00056826; WBPaper00061340; WBPaper00061651; 1 more
- Y73B6BL.22 (Nitrogen regulatory IIA protein): enriched, WBPaper00056826; WBPaper00061340; WBPaper00061651; 1 more
- rab-39 (Ras-related protein rab-39): WBPaper00044287
- Y69H2.3 (Follistatin-like domain-containing protein;TIL domain-containing protein): enriched, WBPaper00056826; WBPaper00061340; WBPaper00061651; 1 more
- C28C12.11 (uncharacterized protein): enriched, WBPaper00056826; WBPaper00061340; WBPaper00061651; 1 more
- srh-210 (pseudo): WBPaper00053510
- gplb-1 (Glycoprotein hormone subunit beta domain-containing protein): WBPaper00065640 | enriched, WBPaper00056826; WBPaper00061651; WBPaper00065841
- tyr-3 (Putative tyrosinase-like protein tyr-3): WBPaper00036343
- daf-36 (Cholesterol 7-desaturase): WBPaper00027186
- mig-6 (Papilin): WBPaper00006525; WBPaper00033006 | enriched, WBPaper00056826; WBPaper00061340; WBPaper00061651; 1 more
- srh-269 (Serpentine Receptor, class H): uncertain, WBPaper00053510
- lbp-2 (Fatty acid-binding protein homolog 2): enriched, WBPaper00056826; WBPaper00061340; WBPaper00061651; 1 more
- Y59C2A.1 (Peptidase M14 domain-containing protein): enriched, WBPaper00056826; WBPaper00061340; WBPaper00061651; 1 more
- avr-15 (Ig-like domain-containing protein;Neurotransmitter-gated ion-channel transmembrane domain-containing protein): enriched, WBPaper00056826; WBPaper00061340; WBPaper00061651; 1 more
- bgal-1 (Beta-galactosidase): WBPaper00006525; WBPaper00056826 | enriched, WBPaper00056826; WBPaper00061651; WBPaper00065841
- srd-32 (Serpentine receptor class delta-32): WBPaper00053510 | enriched, WBPaper00065841
- ccg-1 (Conserved Cysteine/Glycine domain protein): enriched, WBPaper00056826; WBPaper00061340; WBPaper00061651; 1 more
- R04B3.2 (Glycosylasparaginase beta chain): enriched, WBPaper00056826; WBPaper00061340; WBPaper00061651; 1 more
- mfsd-12 (Major facilitator superfamily domain-containing protein 12): WBPaper00006525 | enriched, WBPaper00056826; WBPaper00065841
- lgc-35 (Gamma-aminobutyric acid receptor subunit beta): WBPaper00046442 | enriched, WBPaper00056826

Genes expressed here: WBPaper00006525 | enriched, WBPaper00056826 (10):
- alh-1 (Aldehyde dehydrogenase domain-containing protein;aldehyde dehydrogenase (NAD(+)))
- C23H4.6 (AAA_23 domain-containing protein;RecF/RecN/SMC N-terminal domain-containing protein)
- dpf-2 (Dipeptidyl peptidase family member 2)
- gldi-7 (Sodium/potassium-transporting ATPase subunit beta-1-interacting protein)
- gon-1 (A disintegrin and metalloproteinase with thrombospondin motifs gon-1;Peptidase M12B domain-containing protein)
- madd-2 (E3 ubiquitin-protein ligase TRIM9)
- nstp-4 (UDP-N-acetylglucosamine/UDP-N-acetylgalactosaminetransporter nstp-4)
- ppk-1 (PIPK domain-containing protein)
- ptb-1 (RRM domain-containing protein)
- snx-1 (PX domain-containing protein)

Genes expressed here: WBPaper00006525 | enriched, WBPaper00061340 (5):
adah-1 erd-2.1 mct-6 R53.5 W02B3.4

Genes expressed here: WBPaper00006525 (13):
glc-4, grd-14, ZC373.5, tre-2, C01G10.7, ipla-6, vdac-1, cfim-2, C18F10.7, ceh-74, atg-16.1, gfat-1, prx-11

Genes expressed here: WBPaper00060815 (11):
nmr-1, trp-4, cho-1, gcy-27, sri-1, gpa-6, srab-20, flp-6, osm-9, flp-20, gpa-1

Genes expressed here: enriched, WBPaper00056826 (2736):
aagr-2 aak-2 aakb-1 aakg-2 aakg-4 aat-1 aat-2 aat-5 abhd-11.2 abhd-14 abhd-3.1 abt-4 abts-1 abts-3 abu-12 AC8.10 AC8.11 AC8.3 AC8.4 acdh-1 acds-10 ace-3 ace-4 acer-1 acl-7
acl-8 acl-9 acox-1.5 acox-1.6 acp-5 acp-6 acr-18 acr-21 acr-9 acs-16 acs-2 acs-22 acs-7 act-5 acy-1 adal-1 add-1 ador-1 ads-1 aex-3 aex-4 aex-5 aex-6 afd-1 agl-1
ags-3 AH10.4 AH9.4 AH9.6 ahr-1 air-1 air-2 ajm-1 akt-1 akt-2 aldo-1 algn-11 algn-12 alh-5 alh-7 amt-4 anat-1 ani-3 anmt-3 apc-10 appg-2 apt-9 aptf-3 apx-1 apy-1
aqp-1 aqp-4 aqp-7 aqp-9 ark-1 arr-1 arrd-17 arrd-25 arrd-28 arrd-7 asah-1 asah-2 asd-1 asd-2 asg-2 asns-2 asp-1 asp-14 asp-2 asp-3 asp-5 asp-6 asp-8 aspm-1 ast-1
atg-2 atic-1 atln-2 atm-1 atp-5 attf-6 B0024.3 B0035.13 B0035.18 B0205.4 B0228.10 B0250.8 B0261.7 B0284.3 B0286.1 B0294.1 B0302.5 B0304.2 B0304.4 B0310.1 B0310.3 B0379.9 B0391.10 B0416.3 B0507.3
B0511.19 B0513.4 B0563.7 B0564.6 B0564.9 bam-2 bar-1 bath-1 bath-11 bath-12 bath-13 bath-14 bath-15 bath-18 bath-2 bath-20 bath-22 bath-24 bath-26 bath-27 bath-28 bath-29 bath-3 bath-30 bath-36
bath-4 bath-47 bath-5 bath-6 bath-7 bath-9 baz-2 bcat-1 bcf-1 bcl-11 bcmo-2 best-5 bicd-1 bigr-1 blos-4 bmk-1 brc-2 brd-1 bre-1 bre-2 btb-16 btb-19 btb-2 btb-20 btb-3
btbd-10 bub-1 bug-1 bus-19 bus-6 C01A2.1 C01B10.9 C01B4.7 C01G6.10 C02B8.3 C02D5.4 C02F4.5 C03B1.13 C03B1.7 C04C11.1 C04E12.2 C04G6.6 C05C10.7 C05C12.4 C05C12.6 C05C8.10 C05D12.2 C05D9.3 C05E11.3 C06A5.8
C06B8.2 C06C3.5 C06G3.3 C06H2.7 C06H5.6 C06H5.8 C07E3.3 C07H4.1 C08E3.1 C08E3.13 C08F11.13 C08F8.3 C08G5.7 C09B7.2 C09B8.4 C09E7.4 C09E8.1 C09E9.1 C09F5.3 C10B5.3 C10C6.7 C10E2.5 C10F3.7 C10G8.8 C11E4.8
C12D12.1 C13B4.1 C13C4.8 C13F10.5 C14A11.2 C14A11.5 C14A4.6 C14A6.10 C14B1.7 C14B9.2 C14H10.2 C14H10.3 C15B12.4 C15B12.8 C15H11.11 C16A11.10 C16A11.3 C16A11.4 C16A11.5 C16B8.3 C16C8.11 C16C8.12 C16C8.14 C16C8.16 C16C8.4
C16C8.5 C16D9.4 C16D9.6 C17F4.11 C17F4.7 C17H12.10 C17H12.2 C17H12.8 C18A11.1 C18B2.5 C18E9.5 C18E9.9 C18H7.11 C18H9.6 C23H3.9 C24A3.4 C24B5.4 C24B9.3 C25A6.1 C25E10.8 C25F6.1 C25F9.10 C25F9.11 C25F9.12 C25F9.14
C25F9.16 C25F9.5 C25F9.6 C26B9.5 C26C6.4 C27C12.1 C27C12.4 C27C7.1 C27H5.6 C28A5.1 C28G1.6 C28H8.14 C28H8.3 C29A12.1 C29F3.7 C29F7.2 C29H12.10 C29H12.6 C30G12.6 C30G4.2 C31H5.6 C32E12.4 C32F10.4 C32F10.8 C32H11.4
C32H11.7 C33G3.6 C33H5.13 C34B2.11 C34B4.2 C34B4.4 C34C12.9 C34D4.10 C34F6.11 C34H4.1 C34H4.2 C35D10.12 C35E7.6 C36B1.11 C36B1.6 C36E6.2 C37E2.2 C38C3.4 C38C3.6 C38C5.1 C38D4.7 C38H2.2 C38H2.3 C39D10.11 C39H7.2
C39H7.4 C40C9.3 C40H5.2 C41C4.9 C41G11.9 C41G7.7 C41G7.8 C41H7.2 C42C1.8 C42D8.1 C44B7.11 C44C10.11 C45H4.14 C46A5.6 C46F11.4 C46F11.5 C46F11.6 C46G7.2 C46G7.5 C46H11.10 C48B4.11 C48B4.3 C48B4.6 C48B4.7 C48B6.10
C48D1.9 C48D5.3 C49A1.10 C49A9.4 C49A9.5 C49A9.6 C49A9.9 C49C3.9 C49C8.8 C50B6.7 C50B8.4 C50B8.5 C50B8.6 C50C3.1 C50D2.2 C50D2.7 C50F4.1 C50F7.5 C51E3.10 C51E3.9 C52B9.8 C53A5.16 C53C11.2 C53C11.5 C54D2.6
C54G4.5 C55B7.11 C56A3.8 cab-1 cah-3 cah-6 cal-6 calf-1 calm-1 camt-1 cap-1 capg-2 casc-3 casy-1 catp-6 cav-2 cbd-1 cblc-1 cbp-3 cbpl-1 cca-1 ccb-1 ccch-1 cccp-1 ccdc-149
ccep-135 ccm-2 ccpp-1 CD4.1 CD4.10 cdap-2 cdc-7 cdd-1 cdf-2 cdk-1 cdk-14 cdk-4 cdka-1 cdr-2 cec-1 ceh-14 ceh-18 ceh-21 ceh-39 ceh-41 ceh-58 ceh-79 ceh-86 ceh-88 ceh-92
cepr-104.2 cerk-1 cest-26 cest-34 cest-35.1 cest-4 cex-1 cey-2 cey-3 cfi-1 cfz-2 cgt-1 chaf-1 chaf-2 chca-1 chdh-1 chst-1 cin-4 citk-2 cka-2 ckb-1 cki-1 ckk-1 clc-1 clc-11
clc-14 clc-15 clc-19 cld-9 clec-12 clec-150 clec-160 clec-17 clec-173 clec-233 clec-266 clec-42 clec-50 clec-62 clec-63 clec-65 clec-67 clec-72 clec-75 clec-83 clec-84 clec-86 clec-87 clic-1 clip-1
clp-4 cls-1 cls-3 cmd-1 cmk-1 cnb-1 cng-2 cnnm-3 coa-3 coh-3 col-129 col-135 col-151 col-45 col-52 copg-1 coq-4 cosa-1 cpd-1 cpd-2 cpg-1 cpg-19 cpg-2 cpg-4 cpna-1
cpna-2 cpr-1 cpr-3 cpr-4 cpr-9 cpx-1 cpz-2 csc-1 csnk-1 csr-1 ctf-4 ctf-8 ctg-2 ctl-1 ctl-3 ctn-1 cts-1 ctsa-2 ctsa-3.1 ctsa-4.2 cup-14 cup-15 cus-2 cutl-22 cutl-26
cwf-19L2 cwn-1 cwn-2 cwp-4 cyb-2.1 cyk-7 cyld-1 cyn-9 cyp-23A1 cyp-31A3 cyp-31A5 cyp-32B1 cyp-33C4 cyp-35C1 cyp-37A1 cyp-43A1 D1037.1 D1046.18 D1046.2 D1053.3 D1054.1 D1079.1 D1086.5 D2005.4 D2005.7
D2007.2 D2030.2 D2030.7 D2045.9 D2092.4 D2096.10 D2096.11 D2096.16 daf-16 daf-19 daf-2 daf-22 daf-38 daf-4 daf-5 dao-6 daz-1 dcp-66 dct-11 dct-16 dct-18 ddo-2 ddx-19 ddx-46 deb-1
del-5 del-8 del-9 deps-1 dgat-2 dgk-1 dgk-2 dgk-5 DH11.2 DH11.5 dhcr-7 dhhc-1 dhp-1 dhs-11 dhs-12 dhs-14 dhs-17 dhs-18 dhs-2 dhs-20 dhs-21 dhs-28 dhs-29 dhs-3 dhs-30
dhs-9 dip-2 dkf-2 dlc-2 dlc-3 dlc-4 dlk-1 dmd-6 dmsr-1 dmsr-2 dmsr-6 dmsr-7 dmsr-9 dnj-20 dnj-26 dnj-28 dnj-5 dnsn-1 dod-17 dod-19 dod-20 dod-22 dod-24 dod-3 dog-1
dolk-1 dop-1 dop-2 dpy-5 dre-1 drl-1 drr-1 dsb-1 dsb-2 dsc-4 dsh-1 duo-1 dut-1 dve-1 dyb-1 dyc-1 dyci-1 dyf-3 dys-1 E01G4.3 E01G4.7 E02H4.7 E02H9.3 eat-16 eat-17
eat-18 eat-6 ech-7 ech-8 eco-1 ect-2 edg-1 EEED8.13 EEED8.14 EEED8.3 efa-6 eff-1 efn-2 EGAP9.4 egc-3 egg-2 egg-4 egg-5 egg-6 egl-10 egl-18 egl-19 egl-21 egl-30 egl-47
egl-5 egl-9 egrh-1 ekl-7 elk-2 elli-1 elmd-1 elo-5 elt-6 elt-7 emc-1 emc-3 endu-2 enee-1 eng-1 ephx-1 epi-1 eppl-1 ept-1 erp-44.1 ets-9 exc-13 exc-14 exl-1 F01D5.1
F01D5.5 F01D5.8 F01E11.3 F01F1.15 F01G12.16 F01G12.17 F01G12.19 F02D8.4 F07A11.4 F07C3.9 F07C6.6 F07H5.3 F07H5.4 F07H5.7 F08F3.1 F08G12.3 F08G2.5 F08G5.3 F09B12.3 F09B9.4 F09G2.10 F09G2.8 F10A3.4 F10C1.8 F10C1.9
F10C2.10 F10D2.10 F10D2.8 F10D7.5 F10E7.9 F10E9.1 F10E9.11 F10E9.12 F13B6.2 F13B6.3 F13C5.1 F13C5.2 F13D11.3 F13D12.10 F13D12.5 F13H6.5 F13H8.1 F14B8.5 F14D2.11 F14D2.14 F14D2.15 F14D2.19 F14D2.8 F15G9.5 F15H9.5
F16A11.5 F16B4.5 F16B4.6 F16C3.1 F16F9.1 F16F9.4 F16H6.10 F16H9.6 F18A11.2 F18A11.3 F18A11.5 F18H3.1 F19B2.12 F19B2.5 F19C6.12 F19C6.2 F19C7.8 F20B6.4 F20B6.9 F20D6.10 F20D6.11 F21A3.11 F21C10.11 F21C10.7 F21D12.3
F21D5.3 F21D5.5 F21F3.4 F22F4.4 F22F7.7 F22H10.2 F22H10.3 F22H10.6 F23A7.5 F23D12.2 F23H12.10 F23H12.3 F25E2.3 F25E5.16 F25G6.1 F25H5.2 F26A1.7 F26A10.2 F26A3.4 F26D11.1 F26D11.2 F26G1.10 F26H11.4 F27C1.2 F27E5.9
F28B4.4 F28C1.1 F28C1.13 F28C1.3 F28E10.1 F28F5.6 F28H1.4 F28H7.3 F29A7.4 F30F8.1 F31B12.3 F31E9.11 F31F4.1 F31F7.1 F32B4.5 F32B5.1 F32B5.7 F32D8.15 F32E10.9 F33C8.4 F33E11.2 F33H12.7 F35A5.1 F35A5.8 F35B12.10
F35C11.4 F35C8.5 F35D11.3 F35E12.10 F35E12.6 F35E12.9 F35F10.4 F35G2.1 F35H12.1 F35H12.6 F36G3.2 F36H5.14 F37C4.5 F37C4.6 F38A6.5 F38B2.4 F38B6.4 F39E9.1 F39E9.10 F39E9.7 F39G3.5 F39H12.3 F40A3.1 F40A3.6 F40A3.7
F40B5.2 F40D4.13 F40D4.17 F40F8.5 F40H3.1 F41B4.1 F41C3.8 F41G3.18 F42C5.9 F42F12.4 F42G4.5 F43B10.1 F44A2.5 F44A6.3 F44E2.10 F44G4.6 F45D3.2 F45F2.11 F45H10.2 F45H10.5 F46C5.2 F46C5.6 F46C8.3 F46G10.1 F46G10.4
F46G11.4 F46H5.5 F47B3.3 F47B7.2 F47B8.18 F47D12.6 F47G3.4 F47G9.4 F48A9.2 F48D6.4 F48F7.5 F48F7.6 F48G7.5 F49B2.6 F49C12.7 F49E11.2 F49E2.5 F49F1.5 F52B10.3 F52B11.5 F52B5.9 F52C6.2 F52C6.3 F52C9.5 F52D2.12
F52E1.14 F52E4.5 F52G2.3 F52G3.1 F53A9.1 F53A9.6 F53A9.7 F53A9.8 F53B1.8 F53B2.8 F53C11.4 F53C3.1 F53C3.11 F54B8.4 F54C1.6 F54C9.3 F54C9.7 F54D5.2 F54D5.3 F54D5.4 F54E2.1 F54E4.3 F54G2.1 F55A11.11 F55A11.6
F55A11.7 F55A11.8 F55A3.7 F55A3.8 F55A4.3 F55A4.4 F55B11.4 F55B11.6 F55D10.4 F55G1.1 F55G1.15 F55G11.8 F56C9.6 F56C9.8 F56D2.2 F56D5.4 F56D5.6 F56F10.1 F56F10.2 F56F11.1 F56F11.2 F56F11.4 F56H6.14 F56H9.2 F56H9.7
F57B1.5 F57C12.2 F57C9.6 F58A6.1 F58A6.2 F58B4.5 F58B4.6 F58E6.13 F58F9.3 F58H1.20 F58H1.5 F59B1.2 F59C12.3 F59C12.4 F59C6.17 F59H6.14 faah-1 far-2 fard-1 fath-1 faxc-2 fbf-1 fbl-1 fbp-1 fbxa-106
fbxa-107 fbxa-108 fbxa-114 fbxa-117 fbxa-118 fbxa-121 fbxa-122 fbxa-129 fbxa-141 fbxa-152 fbxa-156 fbxa-157 fbxa-162 fbxa-167 fbxa-193 fbxa-197 fbxa-198 fbxa-203 fbxa-206 fbxa-207 fbxa-210 fbxa-211 fbxa-212 fbxa-215 fbxa-217
fbxa-222 fbxa-223 fbxa-31 fbxa-61 fbxa-74 fbxa-94 fbxa-95 fbxa-96 fbxa-98 fbxb-103 fbxb-24 fbxc-35 fbxc-43 fbxc-44 fbxc-45 fbxc-46 fbxl-4 fdgt-1 fdr-1 fem-3 fic-1 fip-1 fipr-3 fis-2 fkb-1
fkh-7 fkh-9 flh-1 flh-2 fln-1 flp-1 flp-21 flp-34 flp-4 flp-5 flp-9 fmi-1 fmo-1 fog-1 fog-2 folt-2 fpn-1.1 frh-1 frm-3 frm-4 frm-5.2 frm-8 frpr-15 fshr-1 ftn-1
ftr-1 ftt-2 fubl-1 fubl-4 fut-1 fut-2 fut-6 fzr-1 gap-2 gba-1 gbb-1 gcna-1 gcp-2.1 gcy-12 gcy-28 gcy-31 gda-1 gei-13 gei-15 gei-18 ges-1 gfi-1 gfrl-1 gla-3 glb-1
glb-13 glb-18 glb-2 glb-25 glb-27 glb-7 glct-6 gld-1 gld-3 gldi-3 glh-1 glh-2 glh-3 gln-3 gln-6 glna-2 glo-4 glp-1 glr-7 glrx-22 gly-11 gly-13 gly-14 gly-19 gly-20
gly-5 gly-9 gna-2 gnrr-2 gnrr-4 gnrr-5 goa-1 gob-1 gogo-1 got-1.2 got-2.2 gpa-15 gpa-2 gpa-3 gpa-7 gpb-1 gpb-2 gpc-2 gpcp-1 gpd-2 gpd-3 gpi-1 gpr-158 grk-1 grk-2
gsa-1 gss-1 gst-11 gst-15 gst-22 gst-24 gst-26 gst-27 gst-28 gst-36 gst-38 gst-39 gst-5 gst-6 gstk-2 gsto-1 gta-1 gtf-2A2 gtf-2H5 gtl-1 guk-1 gyg-1 H01G02.3 H03A11.2 H04D03.2
H04M03.12 H04M03.3 H10D18.5 H10E21.5 H14A12.3 H14A12.5 H18N23.2 H20E11.1 H34I24.2 H35N09.1 H37A05.4 H43E16.1 hacd-1 hacl-1 haf-4 haf-9 har-2 hars-1 hbl-1 hcp-1 hcp-2 hcp-4 hcp-6 hda-10 hda-4
hecw-1 heh-1 helq-1 herd-1 heri-1 hex-4 hgap-1 hgrs-1 hic-1 hil-3 hil-4 hil-5 him-14 him-19 him-3 him-4 him-5 hint-3 hipr-1 his-74 hlh-10 hlh-11 hmg-3 hmgr-1 hmit-1.1
hmit-1.3 hmp-1 hot-1 hot-2 hot-7 hpk-1 hpo-11 hpo-15 hpo-27 hpo-34 hpo-40 hpo-6 hpr-17 hrde-1 hrg-1 hrg-10 hrg-11.3 hrg-14 hrg-3 hrg-7 hrpc-1 hrpk-1 hrpk-2 hsp-12.2 hsp-17
hsp-43 htp-1 htp-2 htp-3 hum-4 hum-5 hum-8 hut-1 hxk-2 hyl-1 ida-1 idhb-1 idhg-2 idpc-2 idpp-15 ifa-4 ifb-2 ifc-1 ifc-2 ifd-1 ifd-2 ife-5 ifo-1 ifp-1 igcm-4
igeg-2 ile-1 ile-2 ilys-4 ima-2 immt-2 imp-3 inos-1 ins-18 ins-27 inso-1 intk-1 ints-11 inx-10 inx-14 inx-15 inx-16 inx-17 ipgm-1 ipla-1 ipla-7 ipp-5 irg-1 irg-3 irg-7
irg-8 irk-1 irk-3 irld-36 ist-1 itr-1 itx-1 ivd-1 jip-1 jkk-1 jmjd-2 jnk-1 jph-1 K01A11.1 K01A2.10 K01A2.3 K01A2.9 K01A6.7 K01F9.2 K02A6.3 K02D10.1 K02F2.5 K03A11.5 K03B8.6 K04A8.1
K04F10.9 K05B2.4 K05F1.10 K05F1.6 K06A4.2 K06A4.6 K06H7.7 K07A1.1 K07A1.17 K07A12.8 K07C10.3 K07C11.7 K07C11.8 K07D4.6 K07F5.12 K07F5.8 K07H8.2 K08B12.4 K08C7.7 K08D8.12 K08D8.4 K08D8.6 K08D9.8 K08E7.6 K08F4.3
K08F8.7 K08F8.9 K08H2.10 K09A11.1 K09A9.6 K09B3.1 K09C8.7 K09E9.1 K09E9.4 K09F5.6 K10C3.4 K10C8.4 K10D2.8 K10D3.10 K10D3.4 K10D6.4 K10G4.3 K10G9.2 K11C4.2 K11D12.6 K11D2.4 K11D9.3 K11H12.4 K11H12.7 K11H12.9
